Organism: Gallus gallus
Source: Gene Ontology annotations
Aspect: biological process
Evidence codes: IEA electronic annotation

Genes annotated directly (3):
- ANK2 (ankyrin 2): involved in, IEA
- GJA5 (gap junction protein alpha 5): involved in, IEA
- RYR2 (ryanodine receptor 2): involved in, IEA

GO term: regulation of atrial cardiac muscle cell action potential
Any process that modulates the frequency, rate or extent of action potential creation, propagation or termination in an atrial cardiac muscle cell contributing to the regulation of its contraction. This typically occurs via modulation of the activity or expression of voltage-gated ion channels.
Identifier: GO:0098910
Parent terms: is a regulation of cardiac muscle cell contraction; is a regulation of cardiac muscle cell action potential; is a regulation of cardiac conduction
Regulates: regulates atrial cardiac muscle cell action potential
